# PMC3899118-pone.0085902.s006.xlsx-Down regulated-Unnamed 1

Organism: Homo sapiens
Source: Enrichr library Rummagene signatures
Set type: gene sets mined from supplementary tables of open-access papers
Resource: https://rummagene.com/

Labelled down (190):
ABCB1, ACADM, AKAP9, ALG2, ANGPTL1, AQP12A, AQP12B, ARHGAP24, ARR3, ASIC2, ATAD3A, ATAD3B, ATAD3C, BARHL2, BIN2, BORCS7, BRD2, BRI3, CAPRIN2, CCDC146, CCDC174, CCDC28A, CCL24, CELSR3, CETN1,
CFAP100, CFAP52, CFDP1, CHMP1B, CLDN10, CLEC12A, CLEC2D, CMC1, CMTM2, CNOT8, CNTROB, COA6, COL25A1, COQ7, CSF2RA, CSTPP1, CTPS2, CYBA, CYP20A1, DBNL, DCHS2, DDX47, DENND10, DENND10P1, DOCK4,
DOK7, DPH6, DSG4, DUSP22, EIF2B4, EIF4E3, ELAVL2, ELOVL3, EPG5, EPHX1, FAM162A, FAM171A2, FBXL3, FGF7, FGL1, FOXF2, FRK, FRMD6, FZD9, G2E3, GCC2, GGNBP2, GIMAP7, GOLM2, GON7,
GOT1, HDAC9, HECTD2, HGH1, HOXD12, HVCN1, IGLL1, IGLL5, IL1RAP, JAML, KCNIP4, KCTD20, KCTD7, KLF10, KLK13, LAMA3, LDB3, LDLRAD4, LITAF, LPIN3, LRRC37A, LRRC37A2, LRRC37A3, LRRC37B, LVRN,
LYSET, MAFG, MAP2K5, MED8, MN1, MOB1B, MRPL2, MTNR1B, MUC5AC, MYLK, NCMAP, NDUFB11, NDUFV1, NFATC3, NPM2, NRGN, ODF2L, OR1I1, PATL1, PHF11, PHF20L1, PITPNB, PNISR, PNKD, PPARA,
PRDX6, PRKAG2, PRRC1, PTK2, PUSL1, PYM1, RAB39B, RAB4A, REM2, RFC2, RHOJ, RIDA, RIPOR2, RP2, RPLP0, RPLP0P6, RPSA, RPSA2, RSL1D1, SACK1E, SAMD3, SCLY, SDCBP, SEC61A2, SELENOT,
SEMA4B, SETMAR, SF3B5, SFI1, SLC37A2, SLC38A12, SLC43A2, SLC9A9, SNRNP70, SPG11, STXBP1, TAPBP, TGS1, THBS1, TMEM151A, TMEM259, TMEM60, TPGS2, TRIP10, TRIR, TSHR, TUFT1, UBL7, UBN2, UBQLN4,
UQCRFS1, UQCRFS1P1, VAC14, VKORC1, XPO6, YBX1, ZBTB11, ZC3H14, ZC3H3, ZFPM2, ZFYVE16, ZNF24, ZNF428, ZNF638, ZNF880

Study: PMC3899118
